PFOCR Pathways 2023
Organism: Homo sapiens
Source: Enrichr
Each entry lists genes read from a pathway figure of a published paper.

SPRED1, PINK1, IRS1, IGF1, PDK1 (PMC4499569 F2)
EGF, STAT3, TGFBR1, EGFR, JAK1 (PMC4499885 F5)
MDC1, RNF168, TOPBP1, ATM, RNF8, ATR, ATRIP (PMC4501477 F3)
MDC1, RNF168, TOPBP1, ATM, RNF8, ATR (PMC4501477 F4)
EPCAM, SOX2, FHL2, BCL2, NANOG, CD44 (PMC4503753 F7)
RASAL1, PTEN, BRAF, PDK1, MTOR (PMC4184083 F1)
IL1B, HCAR2, NAMPT, SIRT1, CAMKK2 (PMC4503882 F4)
KLF6, SRF, ING1, SIRT3, MDM2 (PMC4504428 F2)
TLR2, SRC, CDH5, GSK3B, PTEN, CD36 (PMC3564524 F10)
CXCR4, BAX, PTEN, PDK1, MTOR (PMC5406704 F1)
XPO5, DICER1, DROSHA, MET, TARBP2 (PMC4508501 F3)
RNF168, FANCD2, XRCC4, ATM, RNF8, ATR, ATRIP (PMC4508672 F2)
GSK3B, APC, RAC1, TIAM1, CDC42, NUMB (PMC2742086 F2)
IL4, KRAS, GRB2, AREG, MTOR, EGFR, SHE (PMC3926884 F1)
CD86, CR2, CD4, APC, CAD, IFNG, CD80 (PMC4510836 F2)
GSK3B, BAD, MAPKAPK2, BDNF, CRK, BRAF, FRS2, NGF (PMC4510916 F2)
BAD, FAS, PTEN, SIRT1, FOXO3 (PMC7226887 F1)
ZAP70, APC, AKT1, PTEN, MTOR (PMC5418249 F1)
MYD88, IRF1, TRAF6, IFNG, LBP, LY96, TAB1 (PMC4511863 F1)
ATF2, SP1, JUN, FOS, CP (PMC4512830 F6)
CASP9, PSAP, DIABLO, BCL2, BAX, CASP3, FADD (PMC4513088 F8)
CYP2C9, CYP2B6, CYP2D6, CYP3A4, CYP2C19 (PMC4513218 F1)
TLR2, IL27, CDH1, TLR6, FOXP3 (PMC4513356 F1)
PC, PCX, FAS, FAR1, FAR2, PEDS1 (PMC7487321 F3)
SMAD3, APC, SMAD4, ROCK2, BAMBI, FN1, SOST (PMC4514860 F1)
MAF, KEAP1, CUL3, CUL1, PTEN (PMC4657516 F5)
AR, RNH1, MC1R, APC, CDH1, PTEN (PMC4515857 F3)
CXCL10, IK, CCL12, IFNG, CCL2, TRAF2, ICAM1 (PMC4516433 F5)
POLE, MPG, LIG1, XRCC1, BRCA1, TOP1, BARD1 (PMC4516462 F2)
ATF2, IRF1, CASP9, CASP4, IFNG, CASP3, JAK1, JAK2 (PMC4969639 F7)
TBK1, IRF3, FADD, TAB3, TRAF3, IRF7, TAB2, TANK (PMC4517123 F2)
SFRP2, APC, LRP6, LRP5, HBP1 (PMC4518442 F3)
MOS, SRC, PDGFRA, KIT, STAT3, MYC, MTOR (PMC5601165 F2)
LUM, FABP5, RXRB, CRABP1, CRABP2, RARB (PMC4520659 F4)
G6PC1, SCD, UGP2, ACADL, LALBA, ACADS (PMC6160678 F6)
RET, AXL, HGF, VHL, MET, MTOR, GAS6 (PMC6855178 F1)
SMAD3, SMAD2, IL6, SMAD4, IL13, GATA3 (PMC4521372 F6)
SP1, NRIP1, MMP2, PI15, MMP9, PTP4A1 (PMC7251091 F8)
RPE, PDHB, PGM3, PGM5, PGD, PGM1 (PMC4521753 F3)
SMAD2, SMAD4, CDK4, CDK2, CDC25A (PMC139433 F2)
